Organism: Homo sapiens
Source: Enrichr library Jensen COMPARTMENTS
Set type: proteins located in a subcellular compartment
Resource: http://compartments.jensenlab.org/

Genes (16):
POLR2J ZNF768 PPARGC1A POLR2H POLR2A POLR2E POLR2I POLR2F POLR2K POLR2B POLR2G POLR2L POLR2J3 POLR2C URI1 POLR2D

Gene list: DNA-directed RNA polymerase II, core complex
